Organism: Mus musculus
Source: CellMarker 2.0
Tissue: Retina
Condition: normal

Marker genes (11):
- Peli2 (pellino 2): single-cell sequencing (PMID 30018341)
- Casp4 (caspase 4, apoptosis-related cysteine peptidase): single-cell sequencing (PMID 30018341)
- Ca3 (carbonic anhydrase 3): single-cell sequencing (PMID 30018341)
- Dgkh (diacylglycerol kinase, eta): single-cell sequencing (PMID 30018341)
- Pde1a (phosphodiesterase 1A, calmodulin-dependent): single-cell sequencing (PMID 30018341)
- Mylk (myosin, light polypeptide kinase): single-cell sequencing (PMID 30018341)
- Sez6 (seizure related gene 6): single-cell sequencing (PMID 30018341)
- Gpr83 (G protein-coupled receptor 83): single-cell sequencing (PMID 30018341)
- Ca2 (carbonic anhydrase 2): single-cell sequencing (PMID 30018341)
- St18 (suppression of tumorigenicity 18): single-cell sequencing (PMID 30018341)
- Pknox2 (Pbx/knotted 1 homeobox 2): single-cell sequencing (PMID 30018341)

Cell type: Rheaume et al.Nat Commun.7, Retina
Cell Ontology: CL:0000740
Papers: Single cell transcriptome profiling of retinal ganglion cells identifies cellular subtypes. Nature communications 2018 (PMID 30018341)
